# extrahepatic cholestasis

Organism: Rattus norvegicus
Source: Rat Genome Database disease ontology annotations
Evidence codes: IDA direct assay; IEP expression pattern; IMP mutant phenotype; ISO sequence orthology

A cholestasis resulting from causes located in bile ducts outside the liver.

Genes annotated directly (51):
- Mapk9 (mitogen-activated protein kinase 9): ISO from CTD PMID:28789951
- Timp1 (TIMP metallopeptidase inhibitor 1): ISO from CTD PMID:28789951
- Nos2 (nitric oxide synthase 2): ISO from CTD PMID:30026087
- Col1a1 (collagen type I alpha 1 chain): ISO from CTD PMID:28789951
- Il1b (interleukin 1 beta): ISO from CTD PMID:28789951
- Cyp8b1 (cytochrome P450 family 8 subfamily B member 1): treatment, IEP PMID:29360226
- Mmp9 (matrix metallopeptidase 9): ISO from CTD PMID:28789951
- Oprm1 (opioid receptor, mu 1): IEP PMID:25290008
- Mapk3 (mitogen activated protein kinase 3): ISO from CTD PMID:28789951
- Mapk14 (mitogen activated protein kinase 14): ISO from CTD PMID:30026087
- Hmgcs2 (3-hydroxy-3-methylglutaryl-CoA synthase 2): IEP PMID:12399220
- Mmp2 (matrix metallopeptidase 2): ISO from CTD PMID:28789951
- Acta2 (actin alpha 2, smooth muscle): ISO from CTD PMID:28789951
- Cyp7a1 (cytochrome P450 family 7 subfamily A member 1): IEP PMID:28660384 | treatment, IEP PMID:29360226
- Myd88 (MYD88, innate immune signal transduction adaptor): ISO from CTD PMID:28789951
- Cygb (cytoglobin): ISO from CTD PMID:30026087
- Abcc4 (ATP binding cassette subfamily C member 4): treatment, IEP PMID:29360226
- Pdgfrb (platelet derived growth factor receptor beta): treatment, IMP PMID:18466260
- Setd7 (SET domain containing 7, histone lysine methyltransferase): treatment, IMP PMID:24097032
- Timp2 (TIMP metallopeptidase inhibitor 2): ISO from CTD PMID:28789951
- Mapk1 (mitogen activated protein kinase 1): ISO from CTD PMID:28789951
- Slc22a1 (solute carrier family 22 member 1): IEP PMID:20814153
- Keap1 (Kelch-like ECH-associated protein 1): ISO from CTD PMID:30026087
- Il6 (interleukin 6): ISO from CTD PMID:28789951
- Gjb1 (gap junction protein, beta 1): IEP PMID:7762611
- Ptn (pleiotrophin): IEP PMID:18225978
- Tgfb1 (transforming growth factor, beta 1): ISO from CTD PMID:28789951
- Hmgb1 (high mobility group box 1): ISO from CTD PMID:28789951
- Nos3 (nitric oxide synthase 3): ISO from CTD PMID:30026087
- Gjb2 (gap junction protein, beta 2): IEP PMID:7762611
- Ccn2 (cellular communication network factor 2): ISO from CTD PMID:28789951
- Lgals1 (galectin 1): IEP PMID:18225978
- Cyp27a1 (cytochrome P450, family 27, subfamily a, polypeptide 1): treatment, IEP PMID:29360226
- Nr1h4 (nuclear receptor subfamily 1, group H, member 4): IDA PMID:14623915; ISO PMID:22057115 | disease progression, IEP PMID:29138817 | treatment, IEP PMID:29360226
- Mapk8 (mitogen-activated protein kinase 8): ISO from CTD PMID:28789951
- Crh (corticotropin releasing hormone): IEP PMID:8387536
- Map3k7 (mitogen activated protein kinase kinase kinase 7): ISO from CTD PMID:28789951
- Tlr4 (toll-like receptor 4): ISO from CTD PMID:28789951
- Jun (Jun proto-oncogene, AP-1 transcription factor subunit): ISO from CTD PMID:28789951
- Col3a1 (collagen type III alpha 1 chain): ISO from CTD PMID:28789951
- Alb (albumin): ISO from CTD PMID:30026087
- Slc22a2 (solute carrier family 22 member 2): IEP PMID:20814153
- Rela (RELA proto-oncogene, NF-kB subunit): ISO from CTD PMID:28789951
- Tnf (tumor necrosis factor): ISO from CTD PMID:28789951
- Mpo (myeloperoxidase): ISO from CTD PMID:28789951
- Nfe2l2 (NFE2 like bZIP transcription factor 2): ISO from CTD PMID:30026087 | treatment, IEP PMID:31900718
- Abca1 (ATP binding cassette subfamily A member 1): IEP PMID:28660384
- Hnf1a (HNF1 homeobox A): IEP PMID:15723437
- Fos (Fos proto-oncogene, AP-1 transcription factor subunit): ISO from CTD PMID:28789951
- Hamp (hepcidin antimicrobial peptide): IEP PMID:19652645
- Cd68 (Cd68 molecule): ISO from CTD PMID:28789951

Identifier: DOID:13619
Synonyms: extrahepatic bile duct obstruction; extrahepatic biliary stasis; extrahepatic obstructive biliary disease
Parent terms: is a cholestasis
